Organism: Homo sapiens
Source: Gene Ontology annotations
Aspect: biological process
Evidence codes: IBA biological aspect of ancestor; IEA electronic annotation; IGI genetic interaction; IMP mutant phenotype; ISS sequence or structural similarity; TAS traceable author statement

Genes annotated directly (6):
- DAB2 (DAB adaptor protein 2): involved in, IMP PMID:12805222
- DKK1 (dickkopf Wnt signaling pathway inhibitor 1): involved in, TAS PMID:23164821
- MLLT3 (MLLT3 super elongation complex subunit): acts upstream of or within, IGI with UniProtKB:Q69ZU8 PMID:19591803
- NKD1 (NKD inhibitor of Wnt signaling pathway 1): involved in, ISS; IEA
- PLEKHA4 (pleckstrin homology domain containing A4): involved in, IMP PMID:31091453; IBA
- RSPO3 (R-spondin 3): involved in, TAS PMID:24431302

GO term: positive regulation of Wnt signaling pathway, planar cell polarity pathway
Any process that activates or increases the frequency, rate or extent of Wnt signaling pathway, planar cell polarity pathway.
Identifier: GO:2000096
Synonyms: positive regulation of PCP pathway; positive regulation of Wnt receptor signaling pathway, planar cell polarity pathway; positive regulation of Wnt receptor signalling pathway, planar cell polarity pathway; positive regulation of Wnt-activated signaling pathway, planar cell polarity pathway
Parent terms: is a positive regulation of non-canonical Wnt signaling pathway; is a regulation of Wnt signaling pathway, planar cell polarity pathway
Regulates: positively regulates Wnt signaling pathway, planar cell polarity pathway
